# osmosensory signaling pathway

Organism: Danio rerio
Source: Gene Ontology annotations
Aspect: biological process
Evidence codes: IBA biological aspect of ancestor

The series of molecular signals initiated in response to osmotic change.

Genes annotated directly (1):
- trpv4 (transient receptor potential cation channel, subfamily V, member 4): involved in, IBA

Identifier: GO:0007231
Synonyms: osmolarity sensing; osmolarity sensing signaling pathway; osmolarity sensing signalling pathway; osmosensory signal transduction; osmosensory signalling pathway; signal transduction during osmotic stress
Parent terms: is a intracellular signal transduction; is a cellular response to osmotic stress
